Relations of Homo sapiens WDR43 in curated interaction databases, through Pathway Commons

WDR43 interacts with AATF (BioGRID) [PMID 31363146]; ANLN (BioGRID) [PMID 31586073]; APEX1 (BioGRID) [PMID 34079125]; BIRC3 (BioGRID) [PMID 30948266]; C1D (IntAct/BioGRID) [PMID 28514442, 33961781]; CBX3 (BioGRID) [PMID 34079125]; CCNF (BioGRID) [PMID 36114006]; CD6 (BioGRID) [PMID 33961781]; CERK (IntAct/BioGRID) [PMID 26496610]; CHCHD1 (BioGRID) [PMID 32877691]; CIAO1 (BioGRID) [PMID 23891004, 37689310]; CIT (BioGRID) [PMID 31586073]; CUL7 (BioGRID) [PMID 24711643]; DCPS (BioGRID) [PMID 29478914]; DDRGK1 (BioGRID) [PMID 32807901]; DDX23 (BioGRID) [PMID 34079125]; DIS3 (BioGRID) [PMID 33961781]; ECT2 (BioGRID) [PMID 31586073]; ESR1 (IntAct/BioGRID) [PMID 31527615]; ESR2 (BioGRID) [PMID 29509190]; EXOSC10 (BioGRID) [PMID 29395067]; EXOSC2 (BioGRID) [PMID 33961781]; EXOSC3 (BioGRID) [PMID 33961781]; EXOSC5 (BioGRID) [PMID 33961781]; EZH2 (BioGRID) [PMID 27634302].
WDR43 interacts with FBL (IntAct/BioGRID) [PMID 26186194, 28514442, 29568061, 33961781, 34079125]; FGF12 (BioGRID) [PMID 33961781]; FGFBP1 (BioGRID) [PMID 33961781]; FHIP1B (IntAct) [PMID 34882091]; GRHL1 (IntAct) [PMID 35013237]; GRSF1 (BioGRID) [PMID 29395067, 32877691]; H1-6 (IntAct/BioGRID) [PMID 24981860]; H2BC10 (BioGRID) [PMID 34079125]; H2BC4 (BioGRID) [PMID 34079125]; H2BC6 (BioGRID) [PMID 34079125]; H2BC7 (BioGRID) [PMID 34079125]; H2BC8 (BioGRID) [PMID 34079125]; H3C1 (BioGRID) [PMID 36089195]; H3C10 (BioGRID) [PMID 36089195]; H3C11 (BioGRID) [PMID 36089195]; H3C12 (BioGRID) [PMID 36089195]; H3C2 (BioGRID) [PMID 36089195]; H3C3 (BioGRID) [PMID 36089195]; H3C4 (BioGRID) [PMID 36089195]; H3C6 (BioGRID) [PMID 36089195]; H3C7 (BioGRID) [PMID 36089195]; H3C8 (BioGRID) [PMID 36089195]; H4C1 (BioGRID) [PMID 30804502]; H4C11 (BioGRID) [PMID 30804502]; H4C12 (BioGRID) [PMID 30804502].
WDR43 interacts with H4C13 (BioGRID) [PMID 30804502]; H4C14 (BioGRID) [PMID 30804502]; H4C15 (BioGRID) [PMID 30804502]; H4C16 (BioGRID) [PMID 30804502]; H4C2 (BioGRID) [PMID 30804502]; H4C3 (BioGRID) [PMID 30804502]; H4C4 (BioGRID) [PMID 30804502]; H4C5 (BioGRID) [PMID 30804502]; H4C6 (BioGRID) [PMID 30804502]; H4C8 (BioGRID) [PMID 30804502]; H4C9 (BioGRID) [PMID 30804502]; HNRNPCL2 (BioGRID) [PMID 33961781]; IFI16 (IntAct/BioGRID) [PMID 25665578, 25693804]; ING5 (BioGRID) [PMID 33961781]; JUN (IntAct) [PMID 25609649]; KIF14 (BioGRID) [PMID 31586073]; KIF20A (BioGRID) [PMID 31586073]; KIF23 (BioGRID) [PMID 31586073]; KLHL20 (BioGRID) [PMID 33961781]; LGALS9 (BioGRID) [PMID 31995728]; LIN28A (BioGRID) [PMID 33961781]; MAD2L1 (BioGRID) [PMID 33961781]; MAPK3 (IntAct/BioGRID) [PMID 26496610]; MCM7 (IntAct) [PMID 23764002]; MPHOSPH6 (BioGRID) [PMID 33961781].
WDR43 interacts with MYC (BioGRID) [PMID 30415952, 36424410]; MYCN (BioGRID) [PMID 35013218]; MYLK2 (IntAct/BioGRID) [PMID 31980649]; NAA40 (BioGRID) [PMID 33916271]; NAP1L1 (BioGRID) [PMID 26344197]; NCL (BioGRID) [PMID 26344197]; NFKBIL1 (BioGRID) [PMID 33961781]; NIFK (BioGRID) [PMID 34079125]; NOL11 (BioGRID) [PMID 33961781, 35271311]; NOL7 (IntAct/BioGRID) [PMID 28514442, 33961781]; NOP56 (BioGRID) [PMID 34079125]; NPM1 (BioGRID) [PMID 33961781]; NPM3 (BioGRID) [PMID 33961781]; NR2C2 (BioGRID) [PMID 30463901]; NUP43 (BioGRID) [PMID 37689310]; NUP50 (BioGRID) [PMID 34079125]; NUPR1 (BioGRID) [PMID 32780723]; NXF1 (BioGRID) [PMID 22658674, 29395067]; OBSL1 (BioGRID) [PMID 24711643]; PARP1 (BioGRID) [PMID 34079125]; POLR1E (BioGRID) [PMID 34079125]; POLR1G (BioGRID) [PMID 34079125]; PRC1 (BioGRID) [PMID 31586073]; PRKN (BioGRID) [PMID 35256949]; RAF1 (BioGRID) [PMID 36244648].
WDR43 interacts with RARA (BioGRID) [PMID 33961781]; RBM4 (IntAct/BioGRID) [PMID 28514442, 33961781]; RBM4B (BioGRID) [PMID 33961781]; RHOBTB1 (BioGRID) [PMID 31871319]; RNF2 (BioGRID) [PMID 24457600]; RPL31 (BioGRID) [PMID 34079125]; RPS24 (BioGRID) [PMID 34079125]; RPS6 (IntAct/BioGRID) [PMID 29568061, 34079125]; RRP1B (IntAct) [PMID 20926688]; RRP9 (BioGRID) [PMID 33961781]; SIRT7 (BioGRID) [PMID 22586326]; SNRNP40 (BioGRID) [PMID 37689310]; SRSF3 (BioGRID) [PMID 33961781]; STAU1 (BioGRID) [PMID 29395067, 30948266]; TOMM70 (IntAct) [PMID 36217030]; TRIM25 (BioGRID) [PMID 29117863]; TRIM67 (BioGRID) [PMID 36215168]; UBR5 (BioGRID) [PMID 22939629]; UFL1 (BioGRID) [PMID 32807901]; UTP15 (IntAct/BioGRID) [PMID 24219289, 33961781]; UTP18 (BioGRID) [PMID 33961781]; UTP4 (IntAct/BioGRID) [PMID 22916032, 24219289, 26344197, 28514442, 33961781, 34079125 and 1 more]; VCP (BioGRID) [PMID 23383273]; WDR46 (BioGRID) [PMID 28514442, 33961781]; WDR75 (BioGRID) [PMID 33961781, 35271311].
WDR43 interacts with XPO1 (BioGRID) [PMID 26673895]; XRCC6 (BioGRID) [PMID 30585729]; XRN2 (BioGRID) [PMID 29395067]; ZC3H18 (BioGRID) [PMID 29298432]; ZNF330 (BioGRID) [PMID 34079125]; ZRANB1 (BioGRID) [PMID 35944360].
WDR43 is in a complex with HEATR1 (IntAct) [PMID 14681455, 22916032, 34516797, 35441050]; NOL11 (IntAct) [PMID 14681455, 22916032, 34516797, 35441050]; UTP15 (IntAct) [PMID 14681455, 22916032, 34516797, 35441050]; UTP4 (IntAct) [PMID 14681455, 22916032, 34516797, 35441050]; WDR75 (IntAct) [PMID 14681455, 22916032, 34516797, 35441050].